Organism: Saccharomyces cerevisiae S288C
Source: Gene Ontology annotations
Aspect: molecular function
Evidence codes: EXP inferred from experiment; IBA biological aspect of ancestor; IEA electronic annotation; IGI genetic interaction; IMP mutant phenotype; ISS sequence or structural similarity; RCA reviewed computational analysis

Genes annotated directly (2):
- PGM1: enables, EXP PMID:23103740; IGI with PGM2 PMID:8119301; IEA; IBA; 4 more
- PGM2: enables, EXP PMID:1100398; IMP PMID:13887540; IMP PMID:2138705; EXP PMID:23103740; 10 more

GO term: phosphoglucomutase activity
Catalysis of the reaction: alpha-D-glucose 1-phosphate = alpha-D-glucose 6-phosphate.
Identifier: GO:0004614
Parent terms: is a intramolecular phosphotransferase activity
